Organism: Mus musculus
Source: TransmiR v3, ChIP-seq

Level 1: binding at a predicted promoter (28):
- mmu-mir-7681
- mmu-mir-27a
- mmu-mir-1941
- mmu-mir-129-2
- mmu-mir-133b
- mmu-mir-8100
- mmu-mir-124b
- mmu-mir-12206
- mmu-mir-1966
- mmu-mir-24-2
- mmu-mir-206
- mmu-mir-8119
- mmu-mir-8114
- mmu-mir-6953
- mmu-mir-9769
- mmu-mir-23a
- mmu-mir-6982
- mmu-mir-1970c
- mmu-mir-1942
- mmu-mir-670
- mmu-mir-101c
- mmu-mir-6236
- mmu-mir-12194
- mmu-mir-7220
- mmu-mir-3100
- mmu-mir-1191b
- mmu-mir-7076
- mmu-mir-499

Level 2: binding at a promoter supported by high-throughput data (5):
mmu-mir-1231, mmu-mir-129-1, mmu-mir-6899, mmu-mir-6946, mmu-mir-8101

Transcription factor: Mef2d (myocyte enhancer factor 2D)
